heat sensitivity: increased (part 5 of 10)
Saccharomyces cerevisiae S288C, Saccharomyces Genome Database phenotype annotations

Sensitivity to temperatures that are higher than optimal growth temperature.

Child terms with annotated genes: heat sensitivity: increased (hydrogen peroxide) (1); heat sensitivity: increased (2-deoxy-D-glucose) (1); heat sensitivity: increased (ricinoleic acid) (1); heat sensitivity: increased (glycerol) (1); heat sensitivity: increased ((1->6)-beta-D-glucan) (1); heat sensitivity: increased (glucitol) (1); heat sensitivity: increased (radicicol) (1)

Genes whose perturbation gives this phenotype, continued:
- BRF1: conditional, classical genetics, elevated temperature (37°C) PMID:1398071; reduction of function, classical genetics, elevated temperature (35.5°C) PMID:10733531; reduction of function, classical genetics, elevated temperature (37°C) PMID:28912018
- NOP1: null, heterozygous diploid, systematic mutation set, elevated temperature (37°C) PMID:18780730
- RRN3: conditional, classical genetics, elevated temperature (36°C) PMID:1871118
- LAT1: null, homozygous diploid, systematic mutation set, elevated temperature (37°C) PMID:18780730
- CDC65: conditional, classical genetics, elevated temperature (36°C) PMID:2407608
- GPI16: conditional, large-scale survey, elevated temperature (37°C), no growth PMID:18439903
- PTC3: null, classical genetics, glucose (2%) | elevated temperature (37°C) PMID:30516470
- SLS1: null, homozygous diploid, systematic mutation set, elevated temperature (37°C) PMID:18780730
- GRC3: conditional, large-scale survey, elevated temperature (37°C), no growth PMID:18439903
- SUS1: null, classical genetics, elevated temperature (37°C) PMID:16855026; null, homozygous diploid, systematic mutation set, elevated temperature (37°C) PMID:18780730; conditional, classical genetics, restrictive temperature (37°C) PMID:19269973; 1 more
- JAC1: reduction of function, classical genetics, elevated temperature (37°C) PMID:22306468
- YDR114C: null, homozygous diploid, systematic mutation set, elevated temperature (37°C) PMID:18780730
- TRS20 (TRAPP subunit TRS20): conditional, large-scale survey, elevated temperature (37°C), very slow growth PMID:18439903; conditional, classical genetics, elevated temperature (38°C) PMID:19416478; conditional, classical genetics, elevated temperature (37°C) PMID:23049729
- SPE3: null, classical genetics, YPGE | elevated temperature (37°C) PMID:34096604
- MRPL32: null, homozygous diploid, systematic mutation set, elevated temperature (37°C) PMID:18780730
- HSH155: conditional, large-scale survey, elevated temperature (37°C), no growth PMID:18439903
- CCH1: null, systematic mutation set, elevated temperature (39°C), weak heat-sensitivity; formation of smaller colonies than WT PMID:20398213
- YGL081W: null, systematic mutation set, elevated temperature (39°C), weak heat-sensitivity; formation of smaller colonies than WT PMID:20398213
- RPC82: conditional, classical genetics, elevated temperature (37°C) PMID:1406632; reduction of function, systematic mutation set, elevated temperature (42°C) PMID:34663920
- MRPS8: null, homozygous diploid, systematic mutation set, elevated temperature (37°C) PMID:18780730
- TAD2: conditional, large-scale survey, elevated temperature (34°C), no growth PMID:18439903
- GNT1 (glucose N-acetyltransferase): null, systematic mutation set, elevated temperature (39°C), strong heat-sensitivity; absence of growth PMID:20398213
- FRS1: conditional, large-scale survey, elevated temperature (32°C), no growth PMID:18439903
- RPA190: conditional, classical genetics, elevated temperature (37°C) PMID:3054507; conditional, classical genetics, elevated temperature (36°C) PMID:1871118
- TRL1: conditional, classical genetics, elevated temperature (37°C) PMID:12933796; conditional, classical genetics, elevated temperature (37°C), same phenotype for alleles N210Q, N212A, F216A PMID:15923379
- MNN10: null, systematic mutation set, elevated temperature (39°C), weak heat-sensitivity; formation of smaller colonies than WT PMID:20398213
- VPS35: null, homozygous diploid, systematic mutation set, elevated temperature (37°C) PMID:18780730
- PRP21: conditional, classical genetics, elevated temperature (37°C) PMID:2676722
- YAF9: null, homozygous diploid, systematic mutation set, elevated temperature (37°C) PMID:18780730
- MPS1: conditional, homozygous diploid, elevated temperature (36°C) PMID:1869587; conditional, classical genetics, elevated temperature (32°C), unable to form colonies at temperatures above 32 deg C PMID:32307893
- BER1: null, homozygous diploid, systematic mutation set, elevated temperature (37°C) PMID:18780730
- MRPL38: null, homozygous diploid, systematic mutation set, elevated temperature (37°C) PMID:18780730
- MDM10: null, classical genetics, elevated temperature (37°C) PMID:18039934; null, systematic mutation set, elevated temperature (37°C) PMID:19638689
- PFA4: null, homozygous diploid, systematic mutation set, elevated temperature (37°C) PMID:18780730
- PRP22: conditional, classical genetics, elevated temperature (37°C) PMID:2676722; reduction of function, classical genetics, elevated temperature (37°C) PMID:33547186
- RRN7: conditional, classical genetics, elevated temperature (36°C) PMID:1871118; conditional, large-scale survey, elevated temperature (37°C), no growth PMID:18439903
- BEM1: conditional, classical genetics, elevated temperature (37°C) PMID:1996092; conditional, classical genetics, elevated temperature (37°C), growth impaired in the W303 background but only slightly impaired in EG123 PMID:11927541; null, homozygous diploid, systematic mutation set, elevated temperature (37°C) PMID:18780730
- RPB8: conditional, classical genetics, elevated temperature (37°C) PMID:11486042; conditional, large-scale survey, elevated temperature (37°C), no growth PMID:18439903
- RSC6: conditional, large-scale survey, elevated temperature (30°C), no growth PMID:18439903; null, heterozygous diploid, systematic mutation set, elevated temperature (37°C) PMID:18780730
- POL3: conditional, classical genetics, elevated temperature (36°C) PMID:17248617
- SSF1: null, homozygous diploid, systematic mutation set, elevated temperature (37°C) PMID:18780730
- VPH2: null, classical genetics, elevated temperature (37°C) PMID:18056469; null, homozygous diploid, systematic mutation set, elevated temperature (37°C) PMID:18780730
- MPS2: conditional, homozygous diploid, elevated temperature (36°C), monopolar spindles PMID:1869587
- TRZ1: conditional, large-scale survey, elevated temperature (37°C), no growth PMID:18439903
- SDH8 (Sdh8p): null, homozygous diploid, systematic mutation set, elevated temperature (37°C) PMID:18780730
- MAK10: null, homozygous diploid, systematic mutation set, elevated temperature (37°C) PMID:18780730
- NHP2: conditional, large-scale survey, elevated temperature (37°C), no growth PMID:18439903
- MPS3: conditional, classical genetics, elevated temperature (37°C), slow growth at elevated temperature PMID:12493774; conditional, classical genetics, elevated temperature (37°C) PMID:16923827; conditional, classical genetics, elevated temperature (37°C), results in temperature sensitivity when present in multiple copies, but lethal in single copy PMID:16923827; 2 more
- RSC58: conditional, large-scale survey, elevated temperature (37°C), no growth PMID:18439903
- CYS4: null, homozygous diploid, systematic mutation set, elevated temperature (37°C) PMID:18780730; null, systematic mutation set, elevated temperature (37°C) PMID:19638689; null, systematic mutation set, elevated temperature (39°C), medium heat-sensitivity PMID:20398213
- GLE1: conditional, classical genetics, elevated temperature (37°C) PMID:16783364; conditional, classical genetics, elevated temperature (37°C) PMID:18724935; conditional, classical genetics, elevated temperature (37°C) PMID:20371601
- RPS12: null, classical genetics, elevated temperature (37°C) PMID:32408794
- VMA13: null, systematic mutation set, elevated temperature (39°C), strong heat-sensitivity; absence of growth PMID:20398213
- NUP1: null, classical genetics, elevated temperature (37°C) PMID:16118201
- RPC19: conditional, classical genetics, elevated temperature (37°C) PMID:8516295
- SPC25: conditional, classical genetics, elevated temperature (33°C) PMID:22870406
- THR4: null, classical genetics, minimal medium | elevated temperature (37°C), null mutant is temperature sensitive at low but not high density; rescued by 5 mM CaCl2 PMID:15020461; null, classical genetics, elevated temperature (41°C) PMID:20305002
- ADK1: null, homozygous diploid, systematic mutation set, elevated temperature (37°C) PMID:18780730; null, systematic mutation set, elevated temperature (37°C) PMID:19638689; null, classical genetics, restrictive temperature (37°C), Adk1p essential for cell viability at 37 °C PMID:20659900
- PGA1: conditional, classical genetics, elevated temperature (37°C) PMID:17615295; conditional, large-scale survey, elevated temperature (37°C), no growth PMID:18439903
- CDC31: conditional, classical genetics, elevated temperature (37°C) PMID:11156974; conditional, classical genetics, elevated temperature (36°C) PMID:17248617
- ARP4: conditional, classical genetics, elevated temperature (37°C) PMID:17395615; conditional, classical genetics, elevated temperature (37°C) PMID:17452364
- GEA2: conditional, classical genetics PMID:14734650; conditional, classical genetics, elevated temperature (35.5°C) PMID:15930122; conditional, classical genetics, elevated temperature (36°C) PMID:15930122
- MRC1: null, homozygous diploid, systematic mutation set, elevated temperature (37°C) PMID:18780730; reduction of function, systematic mutation set, elevated temperature (42°C) PMID:34663920
- YBR284W: null, homozygous diploid, systematic mutation set, elevated temperature (37°C) PMID:18780730
- CCS1: null, homozygous diploid, systematic mutation set, elevated temperature (37°C) PMID:18780730; null, systematic mutation set, elevated temperature (39°C), strong heat-sensitivity; absence of growth PMID:20398213
- ULP1: conditional, classical genetics, elevated temperature (37°C) PMID:10094048; conditional, classical genetics, elevated temperature (37°C) PMID:15169880; conditional, classical genetics, elevated temperature (37°C) PMID:36720466
- SAC1: null, homozygous diploid, systematic mutation set, elevated temperature (37°C) PMID:18780730
- RPL26B: null, homozygous diploid, systematic mutation set, elevated temperature (37°C) PMID:18780730
- PET112: null, homozygous diploid, systematic mutation set, elevated temperature (37°C) PMID:18780730
- SLZ1: null, homozygous diploid, systematic mutation set, elevated temperature (37°C) PMID:18780730
- OPI3: null, homozygous diploid, systematic mutation set, elevated temperature (37°C) PMID:18780730; null, systematic mutation set, elevated temperature (37°C) PMID:19638689
- PRE1: conditional, classical genetics, elevated temperature (38°C) PMID:8383129; conditional, homozygous diploid, mineral | elevated temperature (38°C) PMID:2001673; conditional, large-scale survey, elevated temperature (37°C), no growth PMID:18439903
- MCM1 (transcription factor MCM1): conditional, classical genetics, elevated temperature (37°C) PMID:1961765; conditional, large-scale survey, elevated temperature (34°C), no growth PMID:18439903
- PRP6: conditional, classical genetics, elevated temperature (36°C) PMID:5488085
- ERG27: conditional, large-scale survey, elevated temperature (37°C), no growth; slow growth at 34 deg C PMID:18439903
- VRG4: conditional, large-scale survey, elevated temperature (37°C), no growth PMID:18439903
- PET9: reduction of function, classical genetics, elevated temperature (37°C) PMID:25833713; reduction of function, classical genetics, elevated temperature (37°C) PMID:38839991; reduction of function, classical genetics, YPEG | elevated temperature (37°C) PMID:38839991
- GAL11: null, homozygous diploid, systematic mutation set, elevated temperature (37°C) PMID:18780730; null, systematic mutation set, elevated temperature (37°C) PMID:19638689; null, systematic mutation set, elevated temperature (39°C), strong heat-sensitivity; absence of growth PMID:20398213
- CDC45: conditional, classical genetics, elevated temperature (37°C) PMID:30913274; conditional, classical genetics, elevated temperature (37°C), unable to grow at 37°C PMID:40139510
- CDC42: conditional, classical genetics, elevated temperature (37°C) PMID:9178507; conditional, homozygous diploid, elevated temperature (37°C) PMID:9178507; conditional, classical genetics, elevated temperature (37°C) PMID:9422741; 6 more
- SIP3 (Sip3p): null, systematic mutation set, elevated temperature (39°C), medium heat-sensitivity PMID:20398213
- SCC2 (cohesin-loading factor complex subunit SCC2): unspecified, classical genetics PMID:9990856; conditional, classical genetics, elevated temperature (31°C) PMID:34897432
- TAZ1: null, classical genetics, nonfermentable carbon source (glycerol) | elevated temperatu PMID:19656950; null, classical genetics, ethanol | elevated temperature (36°C) PMID:28188263
- RNA14: conditional, large-scale survey, elevated temperature (34°C), no growth PMID:18439903; conditional, classical genetics, elevated temperature (37°C) PMID:19324962
- UFD2: null, homozygous diploid, systematic mutation set, elevated temperature (37°C) PMID:18780730
- STI1: null, homozygous diploid, systematic mutation set, elevated temperature (37°C) PMID:18780730; null, systematic mutation set, elevated temperature (39°C), strong heat-sensitivity; absence of growth PMID:20398213; null, classical genetics PMID:27412066; 2 more
- SUP35: conditional, classical genetics, elevated temperature (36°C) PMID:2841115
- UMP1: null, classical genetics, elevated temperature (37°C) PMID:17911101; null, systematic mutation set, elevated temperature (39°C), strong heat-sensitivity; absence of growth PMID:20398213; null, classical genetics, elevated temperature (36°C)
- MRP17: null, homozygous diploid, systematic mutation set, elevated temperature (37°C) PMID:18780730
- SEC6: conditional, classical genetics, restrictive temperature (37°C), no growth PMID:16185821
- SKI6: conditional, classical genetics PMID:9566888; conditional, classical genetics, elevated temperature (37°C) PMID:16652390; conditional, large-scale survey, elevated temperature (37°C), no growth PMID:18439903; 1 more
- RPN4: null, homozygous diploid, systematic mutation set, elevated temperature (37°C) PMID:18780730
- RTR1: null, classical genetics, elevated temperature (39°C) PMID:18408053; null, homozygous diploid, systematic mutation set, elevated temperature (37°C) PMID:18780730
- MRP21: null, homozygous diploid, systematic mutation set, elevated temperature (37°C) PMID:18780730
- DIC1: null, homozygous diploid, systematic mutation set, elevated temperature (37°C) PMID:18780730
- NPL6: null, homozygous diploid, systematic mutation set, elevated temperature (37°C) PMID:18780730; null, systematic mutation set, elevated temperature (39°C), strong heat-sensitivity; absence of growth PMID:20398213
- NTF2: conditional, classical genetics, elevated temperature (36°C), growth is also slower than wild type at the permissive temperature of 25 deg C PMID:8702493; conditional, large-scale survey, elevated temperature (30°C), no growth PMID:18439903
- GPN3 (putative signal sequence-binding GTPase GPN3): conditional, classical genetics, elevated temperature (37°C) PMID:23267056
- TAF6: conditional, classical genetics, elevated temperature (37°C) PMID:12840001
- RAI1: null, homozygous diploid, systematic mutation set, elevated temperature (37°C) PMID:18780730; null, systematic mutation set, elevated temperature (37°C) PMID:19638689; null, systematic mutation set, elevated temperature (39°C), strong heat-sensitivity; absence of growth PMID:20398213
- YKL096C-B: null, classical genetics, elevated temperature (37°C) PMID:16510898
- AEP1: null, homozygous diploid, systematic mutation set, elevated temperature (37°C) PMID:18780730
- TRM5: conditional, large-scale survey, elevated temperature (37°C), no growth PMID:18439903
- MSS2: null, systematic mutation set, elevated temperature (39°C), weak heat-sensitivity; formation of smaller colonies than WT PMID:20398213
- MMS22: null, homozygous diploid, systematic mutation set, elevated temperature (37°C) PMID:18780730
- DSN1: conditional, classical genetics, elevated temperature (36°C) | alpha-factor block release PMID:14565975
- SPT8 (SAGA complex subunit SPT8): null, systematic mutation set, elevated temperature (39°C), weak heat-sensitivity; formation of smaller colonies than WT PMID:20398213
- MSB1 (Msb1p): overexpression, systematic mutation set, elevated temperature (39°C), exacerbates toxicity PMID:27693355
- DPB4: null, classical genetics, elevated temperature (37°C) PMID:11024162; null, homozygous diploid, systematic mutation set, elevated temperature (37°C) PMID:18780730
- IBA57: null, homozygous diploid, systematic mutation set, elevated temperature (37°C) PMID:18780730
- RPL1B: null, homozygous diploid, systematic mutation set, elevated temperature (37°C) PMID:18780730; null, classical genetics, YPGly | elevated temperature (35°C) PMID:29118025
- YGK1: null, systematic mutation set, elevated temperature (39°C), weak heat-sensitivity; formation of smaller colonies than WT PMID:20398213
- SPT16: conditional, classical genetics, elevated temperature (37°C) PMID:1922073; conditional, classical genetics, elevated temperature (36°C) PMID:2407608
- REF2: null, homozygous diploid, systematic mutation set, elevated temperature (37°C) PMID:18780730; null, systematic mutation set, elevated temperature (37°C) PMID:19638689; null, systematic mutation set, elevated temperature (39°C), strong heat-sensitivity; absence of growth PMID:20398213
- RPL21A: null, homozygous diploid, systematic mutation set, elevated temperature (37°C) PMID:18780730
- RRF1: null, homozygous diploid, systematic mutation set, elevated temperature (37°C) PMID:18780730
- ALG3: conditional, classical genetics, elevated temperature (37°C), slow growth PMID:15794922
- CFT1 (cleavage/polyadenylation factor CFT1): unspecified, classical genetics, elevated temperature (37°C) PMID:19324962
- ARP1: null, classical genetics, elevated temperature (37°C) PMID:8069915
- KRE28: null, homozygous diploid, systematic mutation set, elevated temperature (37°C) PMID:18780730
- MTG2: null, homozygous diploid, systematic mutation set, elevated temperature (37°C) PMID:18780730
- CAK1: conditional, classical genetics, elevated temperature (34°C), temperature sensitive when cak1-17 is present at low copy number PMID:9135146; overexpression, classical genetics, elevated temperature (34°C), temperature sensitive when cak1-17 is present at high copy number PMID:9135146; conditional, classical genetics, elevated temperature (37°C), arrest after 5 hours, and become enriched in large-budded cells PMID:8752210; 2 more
- UTP9: conditional, large-scale survey, elevated temperature (34°C), no growth PMID:18439903
- TMA46: null, homozygous diploid, systematic mutation set, elevated temperature (37°C) PMID:18780730
- MST1: null, homozygous diploid, systematic mutation set, elevated temperature (37°C) PMID:18780730
- TIM54: conditional, classical genetics, elevated temperature (35°C) PMID:9412462; null, classical genetics, elevated temperature (37°C) PMID:17893242; null, heterozygous diploid, systematic mutation set, elevated temperature (37°C) PMID:18780730
- GLO3: null, homozygous diploid, systematic mutation set, elevated temperature (37°C) PMID:18780730; null, systematic mutation set, elevated temperature (39°C), strong heat-sensitivity; absence of growth PMID:20398213
- RPL36A: null, classical genetics, restrictive temperature (37°C) PMID:29158977
- GPI11: conditional, large-scale survey, elevated temperature (37°C), no growth PMID:18439903
- TOM70: null, classical genetics, elevated temperature (35°C) PMID:2177474; null, homozygous diploid, systematic mutation set, elevated temperature (37°C) PMID:18780730
- RBA50: conditional, large-scale survey, elevated temperature (37°C), no growth PMID:18439903; conditional, classical genetics, elevated temperature (37°C), temperature sensitive; suppressed by overexpression of either RPB3 or RPC10 PMID:29661922
- RAD18: null, homozygous diploid, systematic mutation set, elevated temperature (37°C) PMID:18780730
- DSS1: null, homozygous diploid, systematic mutation set, elevated temperature (37°C) PMID:18780730
- NSE1: conditional, classical genetics, elevated temperature (37°C) PMID:17923688; conditional, large-scale survey, elevated temperature (34°C), no growth PMID:18439903; reduction of function, classical genetics, elevated temperature (37°C) PMID:29119272
- RPC40 (DNA-directed RNA polymerase core subunit RPC40): conditional, classical genetics, elevated temperature (37°C) PMID:8516295; conditional, classical genetics, elevated temperature (37°C) PMID:3815519
- PEX8: null, homozygous diploid, systematic mutation set, elevated temperature (37°C) PMID:18780730
- ARL1: null, homozygous diploid, systematic mutation set, elevated temperature (37°C) PMID:18780730
- SPC105: conditional, classical genetics, elevated temperature (36°C), arrest as microcolonies; 7-174 cells PMID:14565975
- IDS2: null, classical genetics, glucose (2%) | elevated temperature (37°C) PMID:30516470; reduction of function, classical genetics, glucose (2%) | elevated temperature (37°C) PMID:30516470
- HOM6: null, homozygous diploid, systematic mutation set, elevated temperature (37°C) PMID:18780730; null, classical genetics, elevated temperature (41°C) PMID:20305002
- VPS8: null, homozygous diploid, systematic mutation set, elevated temperature (37°C) PMID:18780730
- PML1: null, classical genetics, elevated temperature (37°C) PMID:15565172; null, homozygous diploid, systematic mutation set, elevated temperature (37°C) PMID:18780730
- RPL15A: conditional, classical genetics, elevated temperature (37°C) PMID:19184027
- PPM1: null, classical genetics, elevated temperature (37°C) PMID:11060018; null, homozygous diploid, systematic mutation set, elevated temperature (37°C) PMID:18780730; null, systematic mutation set, elevated temperature (37°C) PMID:19638689
- HOF1: null, homozygous diploid, elevated temperature (37°C), growth arrest after 5 hours PMID:10679017; conditional, classical genetics, elevated temperature (37°C) PMID:9864366; null, classical genetics, elevated temperature (30°C) PMID:9864366; 6 more
- ELG1: null, systematic mutation set, elevated temperature (39°C), weak heat-sensitivity; formation of smaller colonies than WT PMID:20398213
- SPC98: conditional, large-scale survey, elevated temperature (37°C), no growth PMID:18439903; null, heterozygous diploid, systematic mutation set, elevated temperature (37°C) PMID:18780730
- DMO1: null, homozygous diploid, systematic mutation set, elevated temperature (37°C) PMID:18780730
- STT3: conditional, classical genetics, elevated temperature (39°C), slightly reduced growth at 37 deg C, and fully heat sensitive at 39 deg C PMID:7588624; conditional, classical genetics, elevated temperature (37°C) PMID:18046457
- NCS6: null, homozygous diploid, systematic mutation set, elevated temperature (37°C) PMID:18780730
- RPS6B: null, homozygous diploid, systematic mutation set, elevated temperature (37°C) PMID:18780730
- LOA1: null, homozygous diploid, systematic mutation set, elevated temperature (37°C) PMID:18780730; null, systematic mutation set, elevated temperature (37°C) PMID:19638689
- MSY1: null, homozygous diploid, systematic mutation set, elevated temperature (37°C) PMID:18780730
- SEC23: null, classical genetics, semirestrictive temperature (33.5°C) PMID:8106544; conditional, classical genetics, restrictive temperature (37°C), no growth at restrictive temperature PMID:30065114
- RAD59: null, homozygous diploid, systematic mutation set, elevated temperature (37°C) PMID:18780730
- CDC4: conditional, classical genetics, elevated temperature (36°C) PMID:17248617; conditional, large-scale survey, elevated temperature (34°C), no growth PMID:18439903
- EMG1: conditional, large-scale survey, elevated temperature (37°C), no growth PMID:18439903
- RPL34B: null, homozygous diploid, systematic mutation set, elevated temperature (37°C) PMID:18780730; null, systematic mutation set, elevated temperature (37°C) PMID:19638689
- POP3: conditional, large-scale survey, elevated temperature (37°C), no growth PMID:18439903
- MRPS12: null, homozygous diploid, systematic mutation set, elevated temperature (37°C) PMID:18780730
- NOP13: null, homozygous diploid, systematic mutation set, elevated temperature (37°C) PMID:18780730
- CDC7: conditional, classical genetics, elevated temperature (34°C) PMID:3325731; conditional, classical genetics, elevated temperature (36°C) PMID:17248617
- RIB7: conditional, large-scale survey, elevated temperature (30°C), no growth PMID:18439903
- SQS1: null, classical genetics, elevated temperature (37°C), weak heat sensitivity PMID:11274415; reduction of function, systematic mutation set, elevated temperature (42°C) PMID:34663920
- VMA11: null, homozygous diploid, systematic mutation set, elevated temperature (37°C) PMID:18780730
- POL30: conditional, large-scale survey, elevated temperature (37°C), no growth PMID:18439903
- GGC1: null, homozygous diploid, systematic mutation set, elevated temperature (37°C) PMID:18780730
- MED1 (Med1p): null, homozygous diploid, systematic mutation set, elevated temperature (37°C) PMID:18780730; null, systematic mutation set, elevated temperature (37°C) PMID:19638689
- VPS64 (Vps64p): null, homozygous diploid, systematic mutation set, elevated temperature (37°C) PMID:18780730
- ADH1: null, homozygous diploid, systematic mutation set, elevated temperature (37°C) PMID:18780730; null, systematic mutation set, elevated temperature (37°C) PMID:19638689
- VPS1: null, homozygous diploid, systematic mutation set, elevated temperature (37°C) PMID:18780730; null, systematic mutation set, elevated temperature (39°C), weak heat-sensitivity; formation of smaller colonies than WT PMID:20398213; reduction of function, classical genetics, elevated temperature (37°C) PMID:28357347
- VPS72: null, homozygous diploid, systematic mutation set, elevated temperature (37°C) PMID:18780730
- MTF1: null, homozygous diploid, systematic mutation set, elevated temperature (37°C) PMID:18780730
- ESA1: conditional, classical genetics, elevated temperature (35°C) PMID:19596907
- VPS33: unspecified, classical genetics, elevated temperature (37°C) PMID:3062374; null, homozygous diploid, systematic mutation set, elevated temperature (37°C) PMID:18780730; null, systematic mutation set, elevated temperature (39°C), strong heat-sensitivity; absence of growth PMID:20398213
- SPS18: null, homozygous diploid, systematic mutation set, elevated temperature (37°C) PMID:18780730
- POP2: null, homozygous diploid, systematic mutation set, elevated temperature (37°C) PMID:18780730; null, systematic mutation set, elevated temperature (39°C), strong heat-sensitivity; absence of growth PMID:20398213
- TUB4: conditional, classical genetics, elevated temperature (37°C) PMID:8707827; conditional, classical genetics, elevated temperature (37°C) PMID:21700874; conditional, classical genetics, elevated temperature (36°C) PMID:38609662
- SRB2: null, classical genetics, elevated temperature (37°C) PMID:16964259; null, homozygous diploid, systematic mutation set, elevated temperature (37°C) PMID:18780730; null, systematic mutation set, elevated temperature (37°C) PMID:19638689; 1 more
- RPS28A: null, systematic mutation set, elevated temperature (37°C) PMID:19638689
- BLM10: null, classical genetics PMID:12973301
- RTK1: null, homozygous diploid, systematic mutation set, elevated temperature (37°C) PMID:18780730
- PRE7: conditional, large-scale survey, elevated temperature (37°C), no growth PMID:18439903; null, heterozygous diploid, systematic mutation set, elevated temperature (37°C) PMID:18780730
- SRP40: null, homozygous diploid, systematic mutation set, elevated temperature (37°C) PMID:18780730
- CDC1: conditional, classical genetics, elevated temperature (36°C) PMID:17248617; conditional, classical genetics, elevated temperature (37°C), partially suppressed by 2 mM MnCl2 PMID:18332110; conditional, classical genetics, elevated temperature (37°C), not suppressed by 2 mM MnCl2 PMID:18332110; 1 more
- HEM3: null, heterozygous diploid, systematic mutation set, elevated temperature (37°C) PMID:18780730
- ALG8: null, homozygous diploid, systematic mutation set, elevated temperature (37°C) PMID:18780730
- SRM1: conditional, classical genetics, elevated temperature (37°C), prp20-1 allele contains the same G to A transition at position 1370 PMID:1865879; conditional, classical genetics, elevated temperature (37°C) PMID:2676722; conditional, classical genetics PMID:16956377
- MSE1: null, homozygous diploid, systematic mutation set, elevated temperature (37°C) PMID:18780730
- TIF4632: conditional, classical genetics, elevated temperature (36°C) PMID:23184954
- BRN1: conditional, classical genetics, elevated temperature (37°C), majority of cells undergo first cycle arrest, and ~25% a multicycle arrest; heterogenous arrest with PMID:10749930
- POL2 (DNA polymerase epsilon catalytic subunit): conditional, classical genetics, elevated temperature (37°C) PMID:1537345; reduction of function, classical genetics, elevated temperature (34°C) PMID:36702483
- HUA1: overexpression, classical genetics, elevated temperature (37°C), growth is inhibited at elevated temperature PMID:31956026
- ABF2: null, homozygous diploid, systematic mutation set, elevated temperature (37°C) PMID:18780730
- EMC3: conditional, classical genetics, elevated temperature (37°C) PMID:32494008; null, classical genetics, elevated temperature (37°C) PMID:32494008
